Compound: PD231197
Species: Homo sapiens
Database: Probes & Drugs

Targets (9):
- ALDH1A1 (aldehyde dehydrogenase 1 family member A1): biochemical pActivity 4.4
- CYP1A2 (cytochrome P450 family 1 subfamily A member 2): biochemical pActivity 5.5
- CYP2C19 (cytochrome P450 family 2 subfamily C member 19): biochemical pActivity 5.15
- CYP2C9 (cytochrome P450 family 2 subfamily C member 9): biochemical pActivity 4.85
- HPGD (15-hydroxyprostaglandin dehydrogenase): biochemical pActivity 4.6
- HSD17B10 (hydroxysteroid 17-beta dehydrogenase 10): biochemical pActivity 4.9
- HTT (huntingtin): biochemical pActivity 5.0
- KDM4E (lysine demethylase 4E): biochemical pActivity 4.65
- MAPT (microtubule associated protein tau): biochemical pActivity 4.55
